regulation of keratinocyte differentiation
Danio rerio, Gene Ontology annotations

Any process that modulates the frequency, rate or extent of keratinocyte differentiation.

Identifier: GO:0045616
Parent terms: is a regulation of epidermal cell differentiation
Regulates: regulates keratinocyte differentiation
Child terms with annotated genes: negative regulation of keratinocyte differentiation (2)
Aspect: biological process
Evidence codes: IEA electronic annotation

Genes annotated directly (1):
- ovol1a (ovo-like zinc finger 1a): involved in, IEA

Further genes annotated to more specific terms (2):
- extl3 (exostosin like glycosyltransferase 3)
- shoc2 (SHOC2 leucine rich repeat scaffold protein)
